Organism: Homo sapiens
Source: Enrichr library Rare Diseases GeneRIF ARCHS4 Predictions
Set type: genes associated with a disease
Resource: https://www.ncbi.nlm.nih.gov/gene/about-generif

Genes (200):
RAI1 MYOM2 ZYG11B PTPN13 IRS1 ICMT CTNNB1 AFDN BMPR2 NEO1 SPTBN1 YAP1 KTN1 CACHD1 FAT4 KIF5B VANGL2 SLC4A2 SVIL TNPO1 LAMB1 VCL ANKRD17 ILF3 EFNB2
CTNNA1 FBXO32 FHOD3 PRKAA2 DMD STYXL2 SACS PKDCC CDC42BPB LAMC1 MEGF8 TSPAN9 UBFD1 NT5DC2 HDLBP TRIO XIRP2 PTPRK SETD7 SPTAN1 AGRN PHEX USP24 PRRG1 SFRP4
TANC1 NYNRIN ABL1 PPFIBP1 COL10A1 BMP2 SLC38A2 PRRC2B ERF ZNF664 JPH2 ZNF507 MPDZ DDB1 HUWE1 AMOTL1 BCAR1 AC013461.1 IPO7 CMYA5 KIF1B DVL1 UBR3 UBA1 MAP4
FERMT2 MFN2 SLC41A1 CKAP5 PDLIM3 SASH1 TEAD2 GTF3C1 EEF2 SMARCA1 PLXNA1 AADACL2 PDE3A CDK16 USP13 OMD CDH2 ITGAV ZNF703 LIFR DYNC1H1 DLG5 SPAG9 ARHGEF12 DMP1
SENP3 FOXC1 PTPRS GTF2I APLP2 NSD1 TMTC1 CTNND1 TACC2 PTPRM CNOT12 KIF1C PTPN11 IBSP MACF1 ALPK3 LRATD2 HECTD1 CAMSAP2 HOXA11 CHD4 COL4A6 CSNK1E ROCK2 MYPN
FBXL19 CEMIP2 BPIFC STK24 KRT77 HOXD10 FLNB CHAD PTPRG KIRREL1 NFE2L1 SEPTIN10 PRPF8 WDFY3 PACSIN3 LRP6 MED13 WWC2 EPB41L2 AFF4 DAG1 ATP2A2 PTPN14 SLK CHST3
PANK3 RAD23B PTPN21 DST SYNPO2 SH3PXD2B KIF13A KDM5C SAMD4A ARHGAP35 OBSCN LMNB2 PIP5K1A GATA6 DOCK1 FUBP3 MYOM1 WLS KHSRP LRIG3 ANKRD50 EIF4G1 ECPAS TEAD1 HNRNPU
ANGPTL7 SMO ZFYVE9 PALLD MEPE COL4A5 ARHGAP21 EPHB4 FEM1B LAMB2 NCKAP1 ADGRL2 SMAD6 MPRIP NXN CANX ZNF503 ZCCHC14 MIB1 TJP1 EXOC6B GAS1 DBN1 NOTCH2 AMOT

Set: Dysostosis peripheral
